microRNA set: nascent polypeptide-associated complex (GO:0005854)
Species: Homo sapiens
Database: miEAA, GO Annotations indirect mature

microRNAs (7):
- hsa-miR-16-5p
- hsa-miR-22-3p
- hsa-miR-652-3p
- hsa-miR-92a-3p
- hsa-let-7a-3p
- hsa-miR-186-5p
- hsa-miR-455-3p
